lipopolysaccharide receptor complex
Canis lupus familiaris, Gene Ontology annotations

A multiprotein complex that consists of at least three proteins, CD14, TLR4, and MD-2, each of which is glycosylated and which functions as a lipopolysaccharide (LPS) receptor that primes the innate immune response against bacterial pathogens.

Identifier: GO:0046696
Synonyms: LPS receptor complex
Parent terms: is a signaling receptor complex; is a membrane protein complex
Aspect: cellular component
Evidence codes: IBA biological aspect of ancestor; IEA electronic annotation

Genes annotated directly (4):
- CD14 (CD14 molecule): part of, IEA
- LY96 (lymphocyte antigen 96): part of, IBA; IEA
- TLR4 (toll like receptor 4): part of, IBA; IEA
- TRIL (TLR4 interactor with leucine rich repeats): part of, IBA; IEA
